# rhombomere 2 lateral wall

Organism: Mus musculus
Source: Alliance of Genome Resources curated wild-type expression
Aspect: anatomical structure

Genes expressed here (3):
- Celsr2 (cadherin, EGF LAG seven-pass G-type receptor 2): (TS15, RNA in situ) PMID:11677057
- Crabp1 (cellular retinoic acid binding protein I): (TS15, RNA in situ) PMID:8287791
- Cyp26b1 (cytochrome P450, family 26, subfamily b, polypeptide 1): (TS16, RNA in situ) PMID:11520679

Further genes annotated to more specific terms (3):
Tbx20, Phox2b, Lmo1

Identifier: EMAPA:16486
Parent terms: is a rhombomere lateral wall; part of rhombomere 2
Child terms with annotated genes: rhombomere 2 ventricular layer (1); rhombomere 2 mantle layer (2)
